Gene list: NCI-H1930
Species: Homo sapiens
Database: Harmonizome dataset Klijn et al., Nat. Biotechnol., 2015 Cell Line Gene Mutation Profiles
Description: disease: carcinoma; classic small cell lung cancer (lung primary) (Cell Line Ontology, CLO_0008031)
Set type: cell line
Association: gene-cell line associations by mutation of gene in cell line
Measurement: single nucleotide polymorphism by microarray

Genes (355):
ACACA, ADAM22, ADAR, ADNP2, AFF3, AGK, AGTPBP1, ALKBH3, ALMS1, AMPD2, ANGEL1, ANK2, ANKS3, ANXA2R, AP3B2, APC2, ARFGEF2, ARFIP2, ARHGAP39, ARMC3, ARMCX4, ARPC1B, ASAP1, ASTN2, ASXL1,
ASXL3, ATF2, ATF7IP, ATG2A, ATG9B, ATP5MJ, ATP7B, ATRNL1, BARD1, BCAN, BCKDHA, BCL11A, BCL2L1, BMP6, BSCL2, C11orf96, CABLES1, CACNA1E, CACNB2, CACNG4, CAPN15, CAPZA2, CCDC85A, CEBPA, CENPF,
CEP135, CGNL1, CHL1, CHMP4B, CIC, CLASP1, CMTM3, CNN3, COL22A1, COL4A2, COL6A1, COL6A2, COPA, COPG1, CPNE3, CPNE5, CRLF1, CRYZ, CSTF3, CTNND2, CTSW, CUX1, CYB5R3, DICER1, DLEC1,
DLL3, DNAI1, DNAJC22, DOCK9, DST, DTX1, DYNC1LI2, DYNC2H1, EDEM3, EEF1A2, EEF1D, EFTUD2, EGLN1, EHHADH, EIF2B4, ELAPOR1, EML6, ENPP1, ENY2, ERC1, ERMP1, EXOC1, EXOC2, EXOC3, EXT2,
EYA2, FADS3, FANCM, FBL, FBN1, FBXL21P, FCHO1, FGF13, FGF5, FMN2, GABRB3, GATA2, GFI1, GLMN, GLT1D1, GNB1, GPAT4, GPD2, GSAP, GYS1, HAS1, HAUS5, HBS1L, HEATR4, HERC2,
HIVEP1, HOXB2, HSD17B4, IARS2, IDH3G, ILDR2, INTS1, IRF5, ITGA2B, ITGA3, ITGA4, JMJD4, KAT8, KCNC2, KCNF1, KCNH2, KCNT2, KCTD16, KDM2A, KDM2B, KHSRP, KIF1B, KIF27, KIF5A, KIFC2,
KMT2D, LAMA1, LARS2, LDB1, LIG4, LINC02693, LMTK2, LRBA, LRP1, LRP5, LRP5L, LRRC32, LTBP1, LTBP2, MAGEA10, MAGEL2, MAP2K5, MAP3K12, MAP3K20, MAP3K6, MAPK10, MARK1, MBOAT1, MCUR1, MDH1,
MED13, MED29, MEF2A, MEGF9, MELTF, MEN1, MIB2, MLH3, MMUT, MTG2, MTOR, MUC15, MUC4, MUTYH, MYCBP2, MYEF2, MYO10, MZF1, N4BP2L2, NARS2, NCAPD3, NDUFB5, NEB, NEDD4L, NEK3,
NEK7, NEMP2, NKD2, NOTUM, NPTXR, NR2F6, NRK, NRXN3, NTRK2, ODF2, OGA, OLFM3, PACSIN3, PAK5, PARD3B, PCDH10, PCDHB13, PCDHGA4, PCNX2, PDE11A, PDE6D, PEX11B, PFKL, PGAP2, PHGDH,
PHLDB2, PIEZO2, PITX3, PLCH1, PLEKHA2, POLA1, POLB, PPP1R13L, PPP1R9B, PPRC1, PRDM4, PRSS41, PTPRK, PTPRZ1, PWWP2A, R3HCC1L, RAP2C, RAPGEF6, RB1CC1, RBPJL, REEP2, RESF1, RFX4, RGL2, RIC8B,
RIMS2, RIPOR2, RNF157, RNF212, RPAP1, RPS6KA1, RSL1D1, RXRA, RYR2, SAP130, SEC23B, SEC63, SEMA5B, SERINC3, SGSM1, SHCBP1, SLC1A1, SLC38A4, SLC44A5, SLC8A1, SLC9A7, SMARCA4, SMO, SMOX, SNAP91,
SNRNP200, SPATA17, SPATC1L, SPEN, SPG11, SPTB, SSX2IP, ST6GAL2, ST6GALNAC3, STAC3, STK11IP, STX1B, SULT2B1, SV2C, SYNE2, TADA2A, TAF2, TANC1, TC2N, TCF12, TCTN2, TFB2M, THBS3, THRB, TLN1,
TMEM132A, TMEM132C, TMEM161A, TMEM182, TMEM38A, TMTC1, TONSL, TP53, TP53RK, TPP2, TRAPPC9, TRIM25, TRIO, TRPM3, TSPAN8, TTBK1, UBE3A, UBOX5, UGGT2, URGCP, USP31, UTP20, VSTM2A, WDR35, WDR48,
WNK2, XRN1, YIPF3, YY1, ZBP1, ZBTB17, ZBTB20, ZBTB33, ZDHHC17, ZFHX3, ZFPL1, ZMAT3, ZNF106, ZNF112, ZNF229, ZNF234, ZNF292, ZNF318, ZNF324B, ZNF333, ZNF512B, ZNF536, ZNF566, ZNF606, ZNF638,
ZNF649, ZNF688, ZNF711, ZRANB3, ZSCAN1
